peroxisome
Canis lupus familiaris, Gene Ontology annotations

A small organelle enclosed by a single membrane, and found in most eukaryotic cells. Contains peroxidases and other enzymes involved in a variety of metabolic processes including free radical detoxification, lipid catabolism and biosynthesis, and hydrogen peroxide metabolism.

Identifier: GO:0005777
Parent terms: is a microbody
Child terms with annotated genes: peroxisomal membrane (41); peroxisomal matrix (22)
Aspect: cellular component
Evidence codes: IBA biological aspect of ancestor; IEA electronic annotation

Genes annotated directly (3):
- URAD (ureidoimidazoline (2-oxo-4-hydroxy-4-carboxy-5-) decarboxylase): is active in, IBA; IEA | located in, IEA
- UOX (urate oxidase): located in, IEA | is active in, IBA
- SOD1 (superoxide dismutase 1): is active in, IBA

Genes annotated directly: located in, IEA (54):
NUDT12, PEX11G, PMVK, A0A8I3P426, SLC25A17, KCNIP4, PEX11A, PEX1, PEX19, IDH2, PNPLA8, HAO2, DEPP1, EHHADH, MVK, HAO1, MLYCD, HSDL2, AGPS, PTGR3, PAOX, ACOXL, ACAD11, DECR2, PEX3,
ECI2, DDO, FAR2, GNPAT, ABCD3, MFF, HMGCL, NOS2, ACBD5, PEX10, LOC119868890, PEX13, TYSND1, MARF1, PXT1, HACL1, FAR1, TMEM135, ABCD1, PEX6, XDH, ACOX1, ABCD2, PEX12, RIDA,
PEX14, MAVS, ACOT8, DNM1L

Genes annotated directly: is active in, IBA | located in, IEA (31):
ACOX2, CAT, IDI1, SZT2, SCP2, A0A8I3MQV8, CCDC33, CROT, BAAT, EPHX2, DHRS4, A0A8I3PNA7, A0A8I3PI24, NUDT7, PIPOX, ACOX3, LACC1, ACAA1, PRDX5, LONP2, AGXT, HSD17B4, PHYH, PECR, A0A8I3N0C6,
NUDT17, IDH1, GSTK1, PIK3C3, CRAT, LOC481634

Further genes annotated to more specific terms (23):
- ABCD4 (ATP binding cassette subfamily D member 4)
- PEX7 (peroxisomal biogenesis factor 7)
- HMGCR (3-hydroxy-3-methylglutaryl-CoA reductase)
- NBR1 (NBR1 autophagy cargo receptor)
- TRIM37 (tripartite motif containing 37)
- FIS1 (fission, mitochondrial 1)
- CRYM (crystallin mu)
- ATM (ATM serine/threonine kinase)
- DHRS7B (dehydrogenase/reductase 7B)
- SYT7 (synaptotagmin 7)
- PJVK (pejvakin)
- PEX5L (peroxisomal biogenesis factor 5 like)
- SLC27A2 (solute carrier family 27 member 2)
- TMEM35A (transmembrane protein 35A)
- DAO (D-amino acid oxidase)
- PEX11B (peroxisomal biogenesis factor 11 beta)
- IDE (insulin degrading enzyme)
- A0A8I3P6Z7
- PEX16 (peroxisomal biogenesis factor 16)
- PEX2 (peroxisomal biogenesis factor 2)
- LOC119869278 (lysosomal cobalamin transporter ABCD4)
- PEX5 (peroxisomal biogenesis factor 5)
- ATAD1 (ATPase family AAA domain containing 1)
